Organism: Homo sapiens
Source: MSigDB 2026.2.Hs, Human Phenotype Ontology

Members (5):
- CACNA1H (calcium voltage-gated channel subunit alpha1 H)
- GABRA1 (gamma-aminobutyric acid type A receptor subunit alpha1)
- GABRB3 (gamma-aminobutyric acid type A receptor subunit beta3)
- GABRG2 (gamma-aminobutyric acid type A receptor subunit gamma2)
- JRK (Jrk helix-turn-helix protein)

Gene list: HP_PUNDING
Punding. Punding is a stereotypical motor behavior characterized by an intense fascination with repetitive, excessive and non-goal oriented handling, and examining of objects. [HPO_CONTRIBUTOR:ICM_PCaroppo, PMID:15077237, PMID:25452726]
Exact source: HP:0030218
